Organism: Homo sapiens
Source: Enrichr library PheWeb 2019
Set type: genes mapped to variants associated with a trait
Resource: http://pheweb.sph.umich.edu/

Genes (28):
KCNIP4, DDX42, CFHR4, CRIM1, CPA3, VWC2, RFX3, PLAG1, HTRA1, CDH20, ITGAV, LRATD1, NCAM2, GALR1, AKAIN1, SERP1, CFHR2, XCL1, CAMK4, MCOLN2, ATP1B1, ARMS2, GABRA6, LYPLAL1, SPRY2,
CFHR5, CFH, NBEA

Gene list: Degeneration of macula and posterior pole of retina
